GOBP_NECROPTOTIC_PROCESS
Homo sapiens, MSigDB 2026.2.Hs, GO biological process

necroptotic process

Exact source: GO:0070266

Members (47):
ADPRS, AIFM1, ARHGEF2, BIRC2, BIRC3, BOK, CASP2, CASP6, CASP8, CAV1, CFLAR, CYLD, FADD, FAS, FASLG, FZD9, IPMK, ITCH, ITPK1, LTA, LTB, LTBR, MAP3K7, MIR101-1, MIR103A1,
MIR107, MIR214, MIR22, MIR221, MIR223, MIR485, MLKL, MUTYH, OGT, PARP1, PELI1, PGAM5, PRKN, RIPK1, RIPK3, SLC25A4, SPATA2, TLR3, TNF, TRPM7, YBX3, ZBP1
